amyotrophic lateral sclerosis type 6
Danio rerio, Alliance of Genome Resources disease annotations

An amyotrophic lateral sclerosis that has material basis in mutation in the FUS gene on chromosome 16.

Identifier: DOID:0060198
Synonyms: ALS6; amyotrophic lateral sclerosis 6; amyotrophic lateral sclerosis 6, with or without frontotemporal dementia; autosomal recessive amyotrophic lateral sclerosis 6
Parent terms: is a amyotrophic lateral sclerosis; is a frontotemporal dementia
Evidence codes: IEA electronic annotation

Associated genes (5):
- taf15 (TAF15 RNA polymerase II, TATA box binding protein (TBP)-associated factor): implicated via orthology, IEA based on caz (Dme)
- ewsr1b (EWS RNA-binding protein 1b): implicated via orthology, IEA based on caz (Dme)
- fus (FUS DNA/RNA binding protein): implicated via orthology, IEA based on FUS (Hsa), Fus (Mmu)
- gsto1 (glutathione S-transferase omega 1): implicated via orthology, IEA based on GstO2 (Dme)
- gsto2 (glutathione S-transferase omega 2): implicated via orthology, IEA based on GstO2 (Dme)
